Phenotype: viable after spore germination with elongated germ tube
Species: Schizosaccharomyces pombe
Database: PomBase single-locus phenotype annotations
Description: A phenotype in which a spore germinates to produce an elongated germ tube, and subsequently forms a viable dividing cell.
Identifier: FYPO:0002480
Synonyms: viable following spore germination with elongated germ tube; viable germinated spore with elongated germ tube
Parent terms: is a viable elongated vegetative cell

Genes whose perturbation gives this phenotype (3):
- pso2 (DNA 5' exonuclease): pso2delta (deletion, microscopy) PMID:23697806
- cdt2 (WD repeat protein Cdt2): cdt2delta (deletion, microscopy) PMID:23697806
- tpr1 (RNA polymerase II-associated Paf1 complex subunit Tpr1): tpr1delta (deletion, microscopy) PMID:23697806
